Set: angiotensinii
Species: Homo sapiens
Database: Harmonizome dataset GeneRIF Biological Term Annotations
Set type: biological term
Association: gene-biological term associations from literature-supported statements describing functions of genes
Measurement: association by literature curation

Genes (7):
AGTR2 MARCKS ALOX12 AGTR1 AGT RAC1 REN
